# normal cellular mtDNA level

Organism: Schizosaccharomyces pombe
Source: PomBase single-locus phenotype annotations

A cell phenotype in which the amount of mitochondrial DNA measured in a cell is normal (i.e. indistinguishable from wild type).

Genes whose perturbation gives this phenotype (4):
- lon1 (Lon protease): lon1delta (deletion, transcript expression level) PMID:21354177
- bot1 (mitochondrial ribosomal protein subunit S45): bot1+ (wild_type, Knockdown, gel electrophoresis) PMID:18245278
- var1 (mitochondrial ribosomal small subunit Var1): urfa-anaR-6 (partial_amino_acid_deletion, Not assayed or wild type, gel electrophoresis) PMID:2065367
- pnu1 (endodeoxyribonuclease Pnu1): pnu1delta (deletion, Other) PMID:11872168

Identifier: FYPO:0004016
Synonyms: normal mitochondrial DNA content; normal mitochondrial DNA level; normal mtDNA level; normal mtDNA level during vegetative growth
Parent terms: is a normal DNA content
